somite 9
Danio rerio, Alliance of Genome Resources curated wild-type expression

Undifferentiated mesodermal component of early trunk segment 9 or metamere, derived from paraxial mesoderm; forms the myotome, sclerotome and perhaps dermatome.

Identifier: ZFA:0000983
Parent terms: is a somite
Aspect: zebrafish anatomy

Genes expressed here (3):
- myhz1.2 (myosin, heavy polypeptide 1.2, skeletal muscle): (Larval:Protruding-mouth, RNA in situ) PMID:24523292; (Hatching:Pec-fin, RNA in situ) PMID:24523292
- sox11a (SRY-box transcription factor 11a): (Segmentation:14-19 somites, RNA in situ) PMID:10741422
- myhz1.1 (myosin, heavy polypeptide 1.1, skeletal muscle): (Larval:Protruding-mouth, RNA in situ) PMID:24523292; (Hatching:Pec-fin, RNA in situ) PMID:24523292
